cranial nerve IV
Danio rerio, ZFIN single-gene phenotypes, by affected structure or process

Cranial nerve that innervates the oculomotor system. The trochlear nerve is the only motor nerve to project dorsally and then cross the midline before exiting the neuroepithelium and re-orienting ventrally to project to the contralateral superior oblique extraocular muscle.

Identifier: ZFA:0000600
Synonyms: CN-IV; trochlear; trochlear nerve
Parent terms: is a anatomical entity; is a cranial nerve; part of tegmentum
Aspect: zebrafish anatomy

Genes whose perturbation gives this phenotype (6):
- chn1 (chimerin 1): (decreased size) rw0Tg; vu19Tg + MO1-chn1 ZDB-PUB-231019-59
- foxh1 (forkhead box H1): (fused with cranial nerve IV) foxh1<ty68b/ty68b> ZDB-PUB-970210-11
- nes (nestin): (decreased size) rw0Tg + MO1-nes ZDB-PUB-100223-59
- pax2a (paired box 2a): (aplastic) pax2a<tu29a/tu29a> ZDB-PUB-031103-15; (aplastic) pax2a<th44/th44> ZDB-PUB-970210-15
- rtn4b (reticulon 4b): (absent) rw0Tg + MO2-rtn4b ZDB-PUB-140513-98
- tpp1 (tripeptidyl peptidase I): (axon deformed) tpp1<sa11/sa11> ZDB-PUB-130423-4
